# GOBP_REGULATION_OF_MITOCHONDRION_ORGANIZATION

Organism: Mus musculus
Source: MSigDB 2026.2.Mm, GO biological process

regulation of mitochondrion organization

Members (132):
- Zfp13 (zinc finger protein 13)
- Hgf (hepatocyte growth factor)
- Bmf (BCL2 modifying factor)
- Wdr35 (WD repeat domain 35)
- 4930550C14Rik (RIKEN cDNA 4930550C14 gene)
- Slc25a5 (solute carrier family 25 (mitochondrial carrier, adenine nucleotide translocator), member 5)
- Dnm1l (dynamin 1-like)
- Ralbp1 (ralA binding protein 1)
- Ppif (peptidylprolyl isomerase F (cyclophilin F))
- Ddhd1 (DDHD domain containing 1)
- Pld6 (phospholipase D family member 6)
- Fis1 (fission, mitochondrial 1)
- Irgm2 (immunity-related GTPase family M member 2)
- Siva1 (SIVA1, apoptosis-inducing factor)
- Hip1r (huntingtin interacting protein 1 related)
- Pla2g6 (phospholipase A2, group VI)
- Lmna (lamin A)
- Bad (BCL2-associated agonist of cell death)
- Mpv17l (Mpv17 transgene, kidney disease mutant-like)
- Triap1 (TP53 regulated inhibitor of apoptosis 1)
- Psmd10 (proteasome (prosome, macropain) 26S subunit, non-ATPase, 10)
- Pparg (peroxisome proliferator activated receptor gamma)
- Mief1 (mitochondrial elongation factor 1)
- Spire1 (spire type actin nucleation factor 1)
- Mief2 (mitochondrial elongation factor 2)
- Ep300 (E1A binding protein p300)
- Kdr (kinase insert domain protein receptor)
- Ddhd2 (DDHD domain containing 2)
- Slc35f6 (solute carrier family 35, member F6)
- Ghitm (growth hormone inducible transmembrane protein)
- Mfn2 (mitofusin 2)
- Marchf5 (membrane associated ring-CH-type finger 5)
- Atp13a2 (ATPase type 13A2)
- Oma1 (OMA1 zinc metallopeptidase)
- Igtp (interferon gamma induced GTPase)
- Inf2 (inverted formin, FH2 and WH2 domain containing)
- Mul1 (mitochondrial ubiquitin ligase activator of NFKB 1)
- Endog (endonuclease G)
- Dcn (decorin)
- Gsk3b (glycogen synthase kinase 3 beta)
- 2610042L04Rik (RIKEN cDNA 2610042L04 gene)
- Gpx1 (glutathione peroxidase 1)
- Lrrk2 (leucine-rich repeat kinase 2)
- Hspa1a (heat shock protein family A (Hsp70) member 1A)
- Bok (BCL2-related ovarian killer)
- Gsk3a (glycogen synthase kinase 3 alpha)
- Plaur (plasminogen activator, urokinase receptor)
- Pink1 (PTEN induced putative kinase 1)
- Akt1 (Akt serine/threonine kinase 1)
- Gm45837
- Pisd (phosphatidylserine decarboxylase)
- Micu1 (mitochondrial calcium uptake 1)
- Higd1a (HIG1 domain family, member 1A)
- Huwe1 (HECT, UBA and WWE domain containing 1)
- Parl (presenilin associated, rhomboid-like)
- Ssbp1 (single-stranded DNA binding protein 1)
- Vps35 (VPS35 retromer complex component)
- Golph3 (golgi phosphoprotein 3)
- Prkaa2 (protein kinase, AMP-activated, alpha 2 catalytic subunit)
- Fxn (frataxin)
- Mfn1 (mitofusin 1)
- Mgarp (mitochondria localized glutamic acid rich protein)
- Ppargc1a (peroxisome proliferative activated receptor, gamma, coactivator 1 alpha)
- Mtfp1 (mitochondrial fission process 1)
- Fas (Fas cell surface death receptor)
- Bax (BCL2-associated X protein)
- Pgam5 (phosphoglycerate mutase family member 5)
- Hdac6 (histone deacetylase 6)
- Prkn (parkin RBR E3 ubiquitin protein ligase)
- Dhodh (dihydroorotate dehydrogenase)
- Ier3 (immediate early response 3)
- Tmem135 (transmembrane protein 135)
- Atp5if1 (ATP synthase inhibitory factor subunit 1)
- Hrk (harakiri, BCL2 interacting protein (contains only BH3 domain))
- Irgm1 (immunity-related GTPase family M member 1)
- Stox1 (storkhead box 1)
- Mtch2 (mitochondrial carrier 2)
- Aurka (aurora kinase A)
- Pmaip1 (phorbol-12-myristate-13-acetate-induced protein 1)
- Bnip3 (BCL2/adenovirus E1B interacting protein 3)
- Mff (mitochondrial fission factor)
- Tmem14a (transmembrane protein 14A)
- Myo19 (myosin XIX)
- Rala (Ras like proto-oncogene A)
- Nol3 (nucleolar protein 3 (apoptosis repressor with CARD domain))
- Casp6 (caspase 6)
- Vat1 (vesicle amine transport 1)
- Stat2 (signal transducer and activator of transcription 2)
- Plscr3 (phospholipid scramblase 3)
- Mcu (mitochondrial calcium uniporter)
- Mir539 (microRNA 539)
- Rap1gds1 (RAP1, GTP-GDP dissociation stimulator 1)
- Tmx2 (thioredoxin-related transmembrane protein 2)
- Moap1 (modulator of apoptosis 1)
- Bak1 (BCL2-antagonist/killer 1)
- Gclc (glutamate-cysteine ligase, catalytic subunit)
- Mllt11 (myeloid/lymphoid or mixed-lineage leukemia; translocated to, 11)
- Prkaa1 (protein kinase, AMP-activated, alpha 1 catalytic subunit)
- Prmt6 (protein arginine N-methyltransferase 6)
- Tfrc (transferrin receptor)
- Bcl2l2 (BCL2-like 2)
- Yme1l1 (YME1-like 1 (S. cerevisiae))
- Acaa2 (acetyl-CoA acyltransferase 2)
- Mapt (microtubule-associated protein tau)
- Bcl2l1 (BCL2-like 1)
- Bik (BCL2-interacting killer)
- Gzmk (granzyme K)
- Mtnap1 (mitochondrial nucleoid associated protein 1)
- Fam162a (family with sequence similarity 162, member A)
- E130311K13Rik
- Ckmt1 (creatine kinase, mitochondrial 1, ubiquitous)
- Bid (BH3 interacting domain death agonist)
- Rhot1 (ras homolog family member T1)
- Pycard (PYD and CARD domain containing)
- Bbc3 (BCL2 binding component 3)
- Sirt7 (sirtuin 7)
- Slc30a9 (solute carrier family 30 (zinc transporter), member 9)
- Tmem102 (transmembrane protein 102)
- Mmp9 (matrix metallopeptidase 9)
- Tnfsf10 (tumor necrosis factor (ligand) superfamily, member 10)
- Akt3 (Akt serine/threonine kinase 3)
- Trp53 (transformation related protein 53)
- Msto1 (misato 1, mitochondrial distribution and morphology regulator)
- Gper1 (G protein-coupled estrogen receptor 1)
- Fzd9 (frizzled class receptor 9)
- Prelid1 (PRELI domain containing 1)
- Opa1 (OPA1, mitochondrial dynamin like GTPase)
- Adck1 (aarF domain containing kinase 1)
- Bcl2l11 (BCL2 like 11)
- Arrb2 (arrestin, beta 2)
- Igf1 (insulin-like growth factor 1)
- Cyrib (CYFIP related Rac1 interactor B)

Exact source: GO:0010821
